# nuclear steroid receptor activity

Organism: Xenopus tropicalis
Source: Gene Ontology annotations
Aspect: molecular function
Evidence codes: IBA biological aspect of ancestor; IEA electronic annotation

A nuclear receptor activity regulated by steroid binding and modulating the transcription of specific gene sets transcribed by RNA polymerase II.

Genes annotated directly (1):
- paqr8 (progestin and adipoQ receptor family member 8): enables, IBA

Genes annotated directly: enables, IEA (14):
nr3c2 rxrg ar esrrg hnf4b esr2 esrra rxra hnf4g esr1 esrrgr pgr esrrb rxrb

Further genes annotated to more specific terms (2):
gper1, nr3c1

Identifier: GO:0003707
Parent terms: is a nuclear receptor activity
Child terms with annotated genes: nuclear glucocorticoid receptor activity (1); nuclear estrogen receptor activity (3)
